Relations of Homo sapiens FLRT1 in curated interaction databases, through Pathway Commons

FLRT1 interacts with ACVR2A (BioGRID) [PMID 33961781]; ADGRL1 (IntAct/BioGRID) [PMID 28514442, 33961781]; ADGRL2 (IntAct/BioGRID) [PMID 28514442, 33961781]; ADGRL3 (IntAct/BioGRID) [PMID 28514442, 33961781]; APP (IntAct/BioGRID) [PMID 26960425]; ATF1 (BIND) [PMID 15806162]; ATF2 (BIND) [PMID 15546613]; AXL (BioGRID) [PMID 33961781]; BCL3 (BIND) [PMID 15829968]; BLZF1 (IntAct/BioGRID) [PMID 28514442, 33961781]; C2CD2 (BioGRID) [PMID 33961781]; CDH1 (BioGRID) [PMID 33961781]; CELSR2 (BioGRID) [PMID 33961781]; CHUK (BIND) [PMID 15494311, 15808510]; CREB1 (BIND) [PMID 15806162]; CREBBP (BIND) [PMID 15808510]; CTNNA1 (BioGRID) [PMID 33961781]; CTNNB1 (BIND) [PMID 15592430, 15829968]; DAD1 (BioGRID) [PMID 33961781]; DDR1 (BioGRID) [PMID 33961781]; E2F1 (BIND) [PMID 11799067, 15574337]; E2F2 (BIND) [PMID 15574337]; E2F3 (BIND) [PMID 15574337]; E2F4 (BIND) [PMID 11799067, 15525513, 15782160]; ELK1 (BIND) [PMID 15806162].
FLRT1 interacts with EP300 (BIND) [PMID 15494311]; ERBB2 (BIND) [PMID 15380516]; ERCC3 (BIND) [PMID 15893730]; ESR1 (BIND) [PMID 15808510]; ESX1 (BIND) [PMID 15897875]; FGFR1 (BioGRID) [PMID 20421966, 33961781]; FLRT2 (IntAct) [PMID 16440004]; FLRT3 (IntAct/BioGRID) [PMID 28514442, 33961781]; GPR35 (IntAct/BioGRID) [PMID 28298427]; GTF2B (BIND) [PMID 15897875]; H3-4 (BIND) [PMID 15494311]; HDAC3 (BIND) [PMID 15494311, 15829968]; IFI35 (BIND) [PMID 15380516]; IKBKB (BIND) [PMID 15494311]; INSIG1 (BioGRID) [PMID 32322062]; IQGAP3 (BioGRID) [PMID 33961781]; JUN (BIND) [PMID 15546613, 15806162]; KAT5 (BIND) [PMID 15829968]; KLF2 (BIND) [PMID 15735666]; MAP3K1 (BIND) [PMID 15829968]; MBD1 (BIND) [PMID 14633992]; MBD2 (BIND) [PMID 14633992]; MBD3 (BIND) [PMID 14633992]; MECP2 (BIND) [PMID 14633992]; MED1 (BIND) [PMID 15989967].
FLRT1 interacts with MYADM (BioGRID) [PMID 33961781]; MYC (BIND) [PMID 15856024]; MYCN (BIND) [PMID 15660126]; NCOA3 (BIND) [PMID 15808510]; NCOR1 (BIND) [PMID 15829968]; NCOR2 (BIND) [PMID 15494311]; NFKB1 (BIND) [PMID 15494311, 15829968]; ORC2 (BIND) [PMID 15910003]; PCDH1 (BioGRID) [PMID 33961781]; PCDH17 (IntAct/BioGRID) [PMID 28514442, 33961781]; PCDH7 (IntAct/BioGRID) [PMID 28514442, 33961781]; PCDHGC3 (IntAct/BioGRID) [PMID 28514442, 33961781]; PIAS2 (BIND) [PMID 15580267]; PIK3CA (IntAct/BioGRID) [PMID 28514442, 33961781]; PIK3CB (IntAct/BioGRID) [PMID 28514442, 33961781]; PIK3R1 (IntAct/BioGRID) [PMID 28514442, 33961781]; PIK3R2 (IntAct/BioGRID) [PMID 28514442, 33961781]; PIK3R3 (IntAct/BioGRID) [PMID 28514442, 33961781]; PKP4 (BioGRID) [PMID 33961781]; PLEKHH3 (BioGRID) [PMID 33961781]; PLK1 (BioGRID) [PMID 33961781]; POLR2A (BIND) [PMID 15565158, 15808510, 15829968, 15899964]; RADIL (IntAct/BioGRID) [PMID 28514442, 33961781]; RARS2 (BioGRID) [PMID 33961781]; RB1 (BIND) [PMID 15716956].
FLRT1 interacts with RBL2 (BIND) [PMID 15525513]; RELA (BIND) [PMID 15494311, 15652748, 15660126]; RHBDF2 (BioGRID) [PMID 33961781]; RUVBL1 (BIND) [PMID 15829968]; RUVBL2 (BIND) [PMID 15829968]; SERPINB13 (BIND) [PMID 15829968]; SP1 (BIND) [PMID 11988536]; SRF (BIND) [PMID 15806162]; TAB2 (BIND) [PMID 15829968]; TAF1 (BIND) [PMID 15899964, 15988478]; TCAF2 (IntAct/BioGRID) [PMID 28514442, 33961781]; TMEM209 (BioGRID) [PMID 33961781]; TXNRD2 (BioGRID) [PMID 33961781]; UBE2D1 (BIND) [PMID 15494311]; VASN (BioGRID) [PMID 33961781]; VIRMA (BioGRID) [PMID 29507755]; XRCC5 (BIND) [PMID 15910003]; YES1 (BioGRID) [PMID 33961781]; YWHAE (BIND) [PMID 15494311]; ZBTB17 (BIND) [PMID 15856024]; ZBTB33 (BIND) [PMID 15543138].